Organism: Mus musculus
Source: TFLink, small- and large-scale evidence (part 3 of 6)

Targets, continued:
Rbm17, Nfam1, Ppp1r15a, Ankrd2, Gm16253, Ppp1r10, Krtap10-4, Rnf126, Phf11, Alg14, Anapc4, Mt3, Zfp503, Dnajb11, Oxr1, Zc3h14, Or5m10, Usp38, Guca2a, Celf5, Ifi27l2a, Ntn1, Uqcrq, Traj11, Syndig1,
Slmap, Syn1, Prcp, Fbln2, Cotl1, U2surp, Ankrd13d, Serp1, Gzmk, Ncoa5, Tyrp1, Prr22, Wsb2, Llgl2, Fam76b, Gpx3, Rmi2, Or8g32, Socs7, Aadac, Gm9996, Neu3, Bsx, Pard3, Atp13a4,
Zfp174, Edc3, Slc13a2, Rasgrf2, Plscr5, Nkx2-6, Slc28a1, Ifitm7, Hoxa11, Slc30a9, Wfdc16, Col9a2, Cmtm8, Pik3r5, Chst13, Slc66a1, Glyctk, Retnla, Fyttd1, Pgc, Dis3, Mroh2a, Zfp296, Gcnt1, Gm10654,
Birc2, Npy, Cel, Ampd3, Ghdc, Akap3, Ankrd37, Pfdn1, Pigm, Pole4, Grpel1, Vmn1r64, Osmr, Fibp, Or52u1, Rdh19, Bloc1s4, Ddx3x, Macroh2a1, Arg1, Maskbp3, Rplp0, Itfg2, Srp68, Spef2,
B4galt7, Pgap2, Kcns3, Plp2, Mospd2, Il1a, Srek1ip1, Gm13283, Ranbp1, Optn, Rbm11, Hoxb9, Rhbdl2, Ccdc90b, Rasgef1b, Tmem126a, Sphk2, Klhl22, Katnbl1, Ifnz, Gcm1, Cfap58, Nmbr, Pgr, Slc12a8,
Ces4a, Rtl4, Mafa, Wfdc11, Nutm2, Pacc1, Zfp963, Ccdc13, Ttc39a, Trir, Sync, Or52w1, Kbtbd6, Pcca, Gm3752, Serpina12, Ano10, Mrps14, Pakap, Nsd1, Snrpa1, Pcsk9, Rab27a, Selenow, Syne1,
Limd1, Ucn3, Mustn1, Nuak2, Syt13, Rfx8, Mogat2, Or8k16, Uty, Ndufs6, Dcun1d5, Dnajc8, Slc38a8, Serpini2, Tnfaip8l2, Atf5, Or7d11, Ulk2, Abcg1, Ift57, Myl4, Ddx6, Cyth1, Cdca4, Ctif,
Inava, Gm10645, Nr2e3, Zbtb42, Gsn, Icam4, Dact1, Xpo1, Rfxap, Phf13, Srsf9, Lhx3, Gm20715, Bnc1, Tut7, Tmem150c, Mep1a, Foxb2, Tmem158, Cul7, Akap6, Caps2, Or1e1, Tma16, Meox1,
Mtbp, Gjb6, St6galnac2, Tmem259, Acin1, Abitram, Ccdc174, Rac1, Ammecr1, Igkv6-14, Spg7, Naga, Impdh2, Foxj1, Trbj1-5, Tasp1, Hpgds, Akr1c6, Itpr1, Defb37, Kcnj16, Rundc3a, Utp11, Itsn1, Dgcr8,
Pfkm, Rgl2, Rab3a, Itih5, Cog6, Cblb, Rab11b, Degs1l, Paqr3, Dcakd, Mak16, Xpo6, Acap2, Acp3, Ccbe1, Fam78a, Rxfp2, Anxa4, Pde10a, Or5m8, Carns1, Rpl27, Prune1, Lurap1, Tmem132b,
Zc3h12d, Tfrc, Pafah1b1, H2bc4, Abca5, Dpp10, Tcim, Syap1, Marveld1, Nek10, Daxx, Sbf2, Slc25a13, Pcsk4, Slc35f2, Utp3, 7530416G11Rik, Amdhd2, Tp63, Abr, Tmed3, Sec31b, Epn2, Coq5, Taf13,
Ca2, Gga3, Bzw2, Sf3a3, Atg9a, Rhpn2, Ssh2, Trappc11, Atp11c, Fth1, Otop1, Shkbp1, Nab1, Plod3, Man1b1, Mageb18, Phlpp2, Aanat, Cttnbp2nl, Mbtd1, Krtap19-5, Baiap3, Nr4a1, Or1n1b, Uba3,
Bcl2l12, Npdc1, Prr11, Chrm3, H2-M9, Tmem126b, Rgs9, Or8u8, Rspo4, Uchl3, Erlin1, Zfp90, Nfe2l1, Nup210, Foxj2, Sirt6, Sox17, Rgcc, Sncb, Rxfp1, Atp1a1, Sem1, Las1l, BC051019, Pdlim2,
Ndufb10, Trp53inp2, Saal1, Tex14, Trim29, Cfap263, Nkpd1, Ucma, Iba57, Ggnbp2, Supt3, Lig1, Dda1, Kif2a, Skint4, Krt13, Smap1, Pnma2, Commd2, Moxd1, Hoxb4, Stap1, Adamtsl1, Rfk, Sptbn4,
Rd3l, Angptl3, Ing4, Sun1, Bap1, Ccser2, Cdk18, Kdm1b, Fbxl7, Timm10b, Pou3f3, Churc1, B4galt1, Ccr7, Papss1, Ethe1, Rpl38, Tfcp2l1, Vmn1r66, Iscu, Vti1b, Gjd3, Tex35, Tkfc, Dync1i2,
Spata20, Samt4, Rnf208, B3galt4, H2ac12, Krt42, Slc28a3, Sdc4, Tssk3, Gpatch4, Tomm40l, Cyp2c54, Adsl, Rbx1, Krt74, Asrgl1, Dipk1c, Mtdh, Lysmd4, Col23a1, Gpr26, Evl, Cpa4, Tas2r120, Tomm34,
Jpt1, Mast4, Usp18, Aqp11, Smim41, Cibar1, A2m, Glul, Mrgpra3, Rpl27a, Kdm5d, Tnfaip2, Cd244a, Pdik1l, Btbd2, Ooep, Fra10ac1, Csrnp2, Slc4a3, Mnat1, Mpnd, Exosc1, Olfr301, Zfp185, Pdk3,
Krtap9-3, Mrpl1, Traj59, Sdk2, Slc1a1, Rundc1, Atp8b2, Bcs1l, Gbx2, Ceacam14, Cdk16, Pdpk1, Erich6b, Crhr1, Eef1d, Spata4, En2, Kcnk13, Amh, Gprc5c, Map3k1, Kcne3, Hacd1, Cndp2, Pabpc5,
Tulp4, Ppil3, Kcp, Styk1, Pou6f1, Nr1i2, Srpk3, Fgfbp3, Slc35a3, Tpt1, Krtap4-8, Dph3, Rdm1, Eif3m, Slc25a3, Otoa, Gprasp3, Adat1, Appbp2, Rdh13, Tmem106a, Lcp2, Rlbp1, Sirt1, Pkdrej,
Bccip, Meig1, Ubac1, Ido1, Epha5, Dpp4, Mvd, Commd9, Mettl4, Gscdt, Dhx32, Vasp, Sycn, Bfsp2, Spag16, Gtpbp10, Dlgap2, Gid4, Vamp1, Cacng2, Fkbp7, Fbxo31, Eif5a, Apoa4, Nanos3,
Lats2, Amigo2, Xkr5, Gale, Atxn2, Glt1d1, Gm7168, Lyz3, Fmo2, Rdh8, Gimap6, Fbxo10, Mcoln2, Helz, Maged1, Zfp809, Amot, Rab25, Adamts15, Gins3, Iqce, Tatdn3, Rprd2, Fn1, Rbm33,
Cand2, Pkm, Rbpms2, Ublcp1, Septin9, Vpreb1b, Zfp790, Ergic1, Capn5, Selenop, Dok4, Borcs5, Nav2, Net1, Serpinb3a, Cdk4, Ormdl2, Or5ak4, Diaph3, Kcna2, Fbxo34, Myl10, Nme6, Snapc5, Iqcg,
Muc4, Rinl, Nrbp1, Dclre1a, Cadps2, Casp4, Myo1d, Dcaf7, Sting1, Fam131c, Arfgef1, Tent5b, Spin1, Dnm3, Mmachc, Cox6b1, Nln, Dera, Nkiras2, Tesk2, Olfml1, Adad1, Elk3, Zkscan2, Gm10308,
Gm28305, Vit, Dnah2, Polr2c, Slc71a2, Or10al2, Spin4, Thra, Sftpb, Lysmd3, Greb1, Vma21, Pttg1, Col4a4, St8sia2, Cimip5, Bhlhe23, Cfap44, Insig1, Or2y1f, Siah1a, Rnf213, Kbtbd13, Tmem121, Tmprss13,
Slc6a12, Abcc2, Klk14, Gon7, Gm15737, Alox5, Rsrc2, Gid8, Shcbp1l, Zfas1, Taf7l2, Cyp2e1, Tpm1, Itgb6, Eif4a2, Trub2, Thrb, Cux2, Slc22a20, Rasal2, Mon2, Atosb, Lsm8, Umad1, Ccdc154,
Tfap4, Atp8a1, Cldn14, Plxdc1, Csmd3, Rell1, Slc45a3, Chrd, Gnmt, Scel, Luzp1, Lef1, Or2t1, Camkv, Shq1, Gramd1c, Tmc1, Psme3ip1, Tbc1d24, Eef1akmt4, Krt78, Mpc2, Micall1, Eed, Etv2,
Sprtn, Mst1r, Aqp4, Zwint, Mgat4c, Gask1a, Lrrc3b, Cd2ap, Fosb, Vbp1, Lrig2, Tgs1, Ly96, Ccnb3, Pla2g7, Camk2n1, Nxpe3, Mynn, Rab42, Pcdh18, Cfap97d1, Brd4, Nkx2-2, Hs3st4, Cox7a2,
Sympk, Cops3, Or9a7, Abhd13, Zcchc7, Tmx1, Gas1, Cfap36, Flcn, Serpina7, Rad9b, Pcdha9, St3gal4, Bicdl1, Myh2, Krtap26-1, Map2, Nsf, Map3k14, Crebrf, Ccdc51, Dhrs7b, Pkd1, Setd1a, Trim37,
Ecsit, Runx1t1, P2rx3, Trav6-1, Hivep3, Ttc1, Gm26602, Ccrl2, Slc44a1, Kif19b, Pus7l, Dusp9, Ifna5, Mrfap1, Tex10, Pkd2l1, Klf9, Or56a42, Ubap2, Ostm1, Rnf166, Dnajc5b, Srms, Tsc1, 4933424G06Rik,
Tmem170, Slco6c1, Trav6n-6, Plxna3, Gstm5, Wdr19, Dqx1, Nle1, Zfp593, Mfap1b, Smoc1, Usp13, Dnah8, Adcy1, Kif2b, Tspan7, Taf1b, Tph2, Zfp639, Spdye4b, Vmn2r106, Cldn7, Gm20825, Patz1, Mrpl9,
Zfpl1, Arfgap3, Ybx3, Igsf8, Ero1a, Actr10, Zfp395, Hoxb13, Lyrm2, Sbk1, Arfip2, Arhgef19, Wdr54, Tbc1d10c, Coq4, Klk7, Plcl2, Trem1, Gpr39, Cys1, 2200002J24Rik, Or4f61, Gdap1, E2f6, Or7a40,
2200002D01Rik, Dnajb3, Abhd6, Zfp994, Hoxd4, Gm21970, Tgds, Trmt10b, Hrct1, Hexim1, Tagln2, Ighv1-31, Chmp4b, Ifitm3, Kalrn, Lmbr1, Kdelr3, Zfp672, Madcam1, Rbp7, Mpv17, Reps1, Tmem40, Myo1f, Trim62,
Nfyc, Gabarap, Pld6, Chst14, Aasdhppt, Nr4a3, Rdh16f1, Rbbp8, Tubb4b, Ppm1d, Fcrlb, C87499, Col8a1, Kiaa1522, Chkb, Apool, S1pr5, Cnksr2, Tubb1, Nkapl, Megf8, Dlst, Pcdh1, Tmprss11c, Nme7,
Tifab, Arhgap21, Tnfsf13, Or6b2, Cept1, Ccdc62, Pcdha2, Ttc7, P2ry2, Rcan2, Cog7, Clp1, C1galt1c1, Mbnl1, Faf1, Tmem196, S100a11, Msh5, Gm12117, Git2, Ces1h, Eif2ak2, H2bc7, Lrrc66, Syde2,
Isg15, Tceanc2, Sycp2, Aak1, Phgr1, Tmem184a, Nme4, Nras, Lce1i, Or7d10, Trim3, Prpf39, Cetn1, Prrx1, Gm21969, Fthl17f, Ccdc92b, Utp6, Stmn3, Zdhhc6, Scn1a, Notum, Crtap, Kl, Sytl4,
Fam222a, Exph5, Tuft1, Gna12, Grm7, Map2k7, Or5p81, Ccdc124, Strn4, Ccnb1, Aldh3b1, Nlrp4c, Mecom, Pon2, Kcnk4, Opn1mw, Ptchd4, Rdh1, Arhgef15, Wipf1, Hmgb3, Myrip, Otulinl, Apoa1, Mgat5,
Ncapg, Cd3g, Mnt, Abcg8, Timm23, Zfp280b, Slc35a1, Or51k7, Fn3k, Tmem200a, Rsf1, Or5p62, Vmn2r77, Myo15b, Erlec1, Cycs, Tro, Spsb2, Mycn, Arhgef7, Wapl, Zfp120, Smc1a, Or7a38, Actr5,
Alyref2, Hipk1, Stoml1, Wdr44, Dmpk, Or6d15, Sema3a, Igkv5-37, Pon1, Tmem178, Traj25, Uqcrc1, Jtb, Rasal3, Avpr1b, Hcfc2, Gm28036, Smim20, Cacna1f, Gm5460, Kras, Tmem179b, Pdhb, Ugt2a3, Yjefn3,
Caskin1, Zfp729b, 9330159F19Rik, Notch3, Rfwd3, 4930507D05Rik, Ccnd2, 3425401B19Rik, Zfp853, Epm2a, Prpf40b, Mphosph6, Nfkbil1, Pik3c2a, Rbm45, Pcnx4, Tbl1xr1, Zkscan3, Lias, Eif4ebp1, Rgs9bp, Tmem81, Gm10384, P2rx4, I0C0044D17Rik,
Acss3, Thap11, Efs, Mylpf, Klf4, Defb26, Or2aj4, Fktn, Usp5, Ascc1, Ca5a, Nlrp9a, Cysrt1, Idh3a, Mrpl51, Slc9b2, Kcnk15, Pcdhgb4, Lypd11, Pigq, Ptpn22, Cckar, Cyp2d9, 6030452D12Rik, Ptges2,
Nudt21, Klra2, Nrros, Snx2, Or6d12, Rps12, Ca11, Ndufs7, Tha1, Tmem45b, Sall2, Dsc3, Eif5b, Eci1, Jcad, Rab10, Gm16181, Cep41, Fcgr3, Slc5a4a, Sac3d1, Sorl1, Lrrc31, Defb36, Tinf2,
Stac3, Rab40b, Ccdc172, Habp2, Slc35f5, Pmpca, Skap1, Zfp474, Bnip1, Bco1, Gimap3, Ccl24, Mcemp1, Limch1, Dbt, Hcn2, Stx1a, Zfx, Epha10, Adk, Gdf3, Defb30, Ccl22, Zfp455, Prss33,
Calcrl, Gm15557, Nemf, Zbtb10, Epo, Pomp, Eps8l1, Pcf11, Rnase13, Kcnh2, Trappc1, Map1a, Fhip2b, Morc2a, Nrn1l, Fbp2, Prdx2, Inca1, Gfy, Adh1, Hspbp1, Snrpf, Pcdhb7, Lenep, Gxylt2,
Mrpl47, Psmg3, Fbxo9, Insl3, Pax4, Gm10715, Rnps1, Tbc1d8, Ddx25, Zscan22, Or6c75, Vash2, Mrpl20, Pdgfra, Serinc2, Snx10, Naaa, Ripk2, Kcnj14, Serpina3b, Mfsd11, Mier1, Trav8-1, Ankib1, Kmt2a,
Cd37, Pagr1a, Jdp2, Igfbp6, Gpr25, Pfkfb1, Bmp4, Rars1, Rb1cc1, Grin3a, Ube2h, Farp1, Mpp1, Fxyd6, Mettl17, Lrrc41, Fezf2, Blnk, Mecp2, Myoz1, Hook2, Polr2i, Gng5, Vim, Ppp1r14d,
Il19, Lrrcc1, Serbp1, Sag, Ntsr2, Arid3a, Krt82, Sntn, Ces3a, Vapb, Ska3, Irf8, Plscr4, Stk16, Ube2ql1, Asb15, Or11g2, Klk11, Lilra6, Retreg1, Lhx1, Fignl1, Jph2, Gpr61, Gatd1,
Atp5pd, Ghrhr, Limk2, Uqcrfs1, Anxa2, Gys2, Mapda, Serac1, 4930523C07Rik, Mycbp, Mthfs, Cdhr3, Sipa1l2, Ggt6, H2ac4, Top2b, Atp6v1g1, Efcab8, Usp1, Krt15, Plagl1, Knl1, Hpse2, Asb16, Pla2g2d,
Anxa10, Cd6, Trnp1, Il12rb2, Spatc1, Cln6, Slc1a7, Tubg2, Sult1b1, Bcl2l11, Serpina3m, Ccdc59, Sephs2, Vps8, Trim75, Cmbl, Odc1, Slc9a6, Slamf7, Esm1, Pigp, Tmem185b, Zc3h10, Tmem218, Myof,
Tpi1, Gpr55, Tprg1l, Hrk, Fancb, Sertad3, Slc39a8, Xpc, Lrp12, Klf14, Srpx, Appl1, Tmem156, Bmp1, Ss18l2, Samd1, Dtl, Spata46, Hspa8, Ighv8-5, Arhgap12, Pank4, Rtraf, Pdx1, Wdfy3,
A330070K13Rik, Pcbp4, Ogfr, Cyp20a1, Kif5c, S1pr2, Lnx2, Psat1, Pom121l2, Mrps9, Wac, Traj26, Ptchd1as, Glt6d2, Lmo1, Tgm1, Ttc7b, Acnat2, Slc12a4, Wee2, Anpep, Clec3b, Nrp2, Myo16, Gm11114,
Or2f2, Cmc4, Fnbp4, Usp48, Pramel31, Krt36, Dnajc24, Nkx2-9, Strada, Usp11, Stag3, Clic4, Fam174c, Dnai3, Gtf3c5, Sharpin, Atp5mc2, Terb1, Ptges, H1f5, Clec2g, Bag5, Pfdn4, Mcf2, Serping1,
Wnt5b, Selenos, Gatad2b, Bhlhe41, Usp16, Fjx1, Gng4, Arhgap5, Ifng, Vmn1r225, Rcc1, Zfp109, Tor1aip1, Pipox, Angptl4, Or14j1, Zfp760, Map2k6, Igkj4, Smbd1, Gm5105, Pax7, Pcyt2, Traf5, Akirin1,
Socs2, Gpm6b, A930033H14Rik, Cngb3, Rpgr, Hsd17b4, Brdt, Bambi, Trrap, Det1, Crppa, Mtx2, Cdhr1, Zfp954, Gadd45a, Pals2, Glod5, Trav5-1, Tarbp1, Rps6kb2, Or52n1, Stmn2, Ndufab1, AI987944, Pogz,
Ap1ar, C5ar1, Vmn1r43, Btbd8, Tyw3, Spon1, Slc6a19, Smc3, Tmbim6, Mpdu1, Grem2, Slc22a15, Lcn3, Catsperg1, Ptgir, Dnajc22, Rnh1, Zfp512b, Pbrm1, Klrd1, Klhl7, Gm8180, Zfp169, Ankrd33, Znrf3,
Arl13a, Elac2, Or13p5, Clec18a, Cwf19l1, Or10q3, Ccn4, Tbc1d30, Slc25a10, Ndufs8, Zfp738, Parp3, Pilra, Gm11077, Odad3, Hinfp, Nradd, Rrp1, Dph5, Galnt10, Zfp704, Ypel4, Srsf3, Shtn1, Mmp24,
Asf1a, Extl1, Cyp27b1, Vsnl1, Map7d1, Or2f1b, Traj48, Pms1, Doc2a, Spaca7, Alpk3, Utp15, Copz1, Lrrc49, Gm21954, Gm43720, Srp19, Sfi1, Cdkn1c, Slc5a8, Alkbh4, Klhl30, Afg3l2, Reln, Uhrf2,
Cacnb4, Pycard, Cd101, Or2t6, Thbs1, Or3a4, Jrk, Nabp1, Scaf4, Upp2, Bend3, Vmn1r195, Ppp1r12a, Sms, Tnf, Slc34a1, Slc34a3, Rex2, Jph1, Cables1, Dgkq, Eln, Derl1, E030025P04Rik, Aldh3a1,
Bend4, Zfand6, Tnfrsf25, Tbck, Wwc1, Gm3558, Dmbt1, Cep57, Sncaip, Scarf1, H1f1, Or5k3, Prrt1, Adgre5, Sae1, Otog, Celsr3, Slc6a3, Gmnn, Far2, Gm14322, Tango2, Atp5mc3, Crb2, Ngly1,
Dalrd3, Heatr3, Fbxo46, B3gnt4, Itgb1bp2, Gm17374, Prss53, Morf4l1, Sppl2c, Dock10, Igkv9-120, Arg2, Gdf6, Nes, Mdh2, Bcat2, Il36rn, Mtif2, Icos, Mbp, Hspa12a, Pkd1l1, Zfr2, Mapk10, Kdm4d,
Fhad1, Dhx16, Gpr83, Septin7, Tsfm, Atf6b, Igsf1, Adarb2, Trav23, S100a4, Cd27, Dcaf15, Col6a5, Tlx2, Zfp119b, Itgb1, Mmp7, Mypop, Clcn4, Acaa1b, Pars2, Ubl4a, Isoc2b, Gast, Mkrn1,
Izumo3, Sgk3, Ighv6-7, Ndor1, Nek7, Slc1a6, Crabp1, Prkcq, Zfp318, Zfp326, Gm2956, Kcnh3, Zfp84, Gprin3, Tgm4, Rtcb, Hpd, Ptcd1, Rptn, Odaph, Cox6a1, Atg12, Uqcr11, Xndc1, Cadps,
Rtn2, Plcd1, Lat2, Slc67a1, Eml4, Kcnmb3, Ms4a15, Sucla2, Serpinb1a, Scgb2b27, Tmem33, Lpin3, Ccer1, Ctdp1, Rps28, B2m, Eif2a, Rsph1, Angptl2, Erap1, Dync1h1, Lrch1, Ccdc74a, Pip5k1b, Rab40c,
Qrfp, Rasip1, Rhbdd2, Rpl15, Adck5, Ccno, Trim5, Or13p3, Gabrq, Gng11, Tet2, Ckap2, Chek2, Ndc80, Mpv17l2, Rasl2-9, Zfp407, S100a2, Tamalin, Atp5pb, Arl4d, Poln, Cnnm1, Spic, Ift46,
Lrrc37a, Lrrc56, Mindy4, Haus8, Helz2, Duxf4, Ska1, Prdm9, Kcnq4, Dpcd, Fam220a, Urb1, Col10a1, Gm5444, Fam13c, Ech1, Zbtb9, Chaf1b, Camsap2, Antxr1, Tgfb1i1, Ccdc107, Pctp, Acp1, Supt16,
Gm9978, Gpa33, Kctd12, Cks1brt, Ighv7-4, Ccdc22, Osr1, Slco5a1, Tmco1, Cep63, Pcdhgc3, Pik3ca, Dennd5a, Tmt1a2, Faim, Ly6g5c, H2-T13, Mrpl18, Vwa5b1, Lax1, Prdm15, Cad, Sult4a1, Psmd9, Gm2974,
Faah, Tunar, Sanbr, Gm3646, Pknox2, Eri3, Dvl3, Shld2, Kif14, Dennd6b, Polr2j, Kcna6, Zfyve16, Serpinb6b, Cplx3, Ncf4, Or5k17, Zfp213, Zfp428, Sesn2, Acr, Cdadc1, Sdha, Catspere2, Pfdn6,
Klk1b1, Marco, Kash5, Zfp426, Igkv2-109, Or14c43, Ubtfl1, Immt, Polr3a, Ghsr, Dph2, Atg5, Ipp, A230052G05Rik, Spdya, Aopep, Uqcc4, Amigo3, Ddx20, Fhod3, Twf2, Pygl, Scin, Pramel15, A630001G21Rik,
Cpxcr1, F3, Btnl1, Ttf1, Or5t15, Vmn2r89, Zfp661, Baiap2l2, Fank1, Gpr87, Adam11, Gne, Wipi1, Tigd4, Vwc2, Tnfrsf23, Rgs6, Mc4r, Myo6, Dbil5, Zfp488, Cdc23, Cst6, Vldlr, Smim3,
Cfap300, Cdh17, Zfp940, Il1rl2, Mob3c, Sla, Gabrp, Gpn1, Igkv16-104, Pds5a, Pelp1, Zc3hc1, Lilra5, Tnnc2, Mapre2, Trdv4, Eif3b, Gpr37, Ggta1, Drc8, Gpc3, Tyw1, Ctbs, Klhl36, Tbx10,
Mbd3l1, Fpgs, Tas2r143, Slc40a1, Gm12185, Cenpo, Ass1, Kcnab3, Neurod2, Smad9, Vsig2, Eif1ad14, Serpinb1b, Osgin1, Ncbp3, Them4, Vmn2r116, Ppp1r15b, Nr5a2, Frmd3, Lrriq4, Eif3g, Aoc3, Mia, Dytn,
Hopx, Rom1, Mtrf1l, C2cd3, Sema4g, 9930111J21Rik2, Nat8l, Sec11c, Ntsr1, Slc25a26, Ifit3b, Ctdsp1, Fbxl21, P2ry10b, Yaf2, Or6d14, Rad17, Taar7a, Mrpl38, Snx7, Pkn2, Ephb2, Pou4f3, Pard6a, Prpsap1,
Inpp5k, Itih2, Ulk3, Nelfb, Larp1b, Kpna4, Aldob, Chrna2, Usp47, Cdk12, Akt1s1, Nme8, Itpr2, Larp1, Rps20, Tbxa2r, Clec1a, BC053393, Pnkp, Smn1, Herc6, Wars1, Serpinb3d, Fut1, Ifngr1,
Cbx1, Mt4, Rabgef1, Oprd1, Tff3, Vmn1r185, Ilk, Furin, Slitrk2, Trpd52l3, Fkbp9, Pggt1b, Tmem236, 6330409D20Rik, Ppdpf, Clcn2, Dpt, Rfng, Or8b46, Kctd15, Ppp1r36dn, Etl4, Dip2a, Gm10999, Lypla2,
Mcm7, Galk2, Foxh1, Bod1l, Glt8d2, Bmp2, Rpl36a, Calr4, Gucy1a1, Erich4, Rbm20, Lin52, Gtsf1, Usp50, Ankrd13c, Kdm1a, Adora1, Ddx39b, Shank3, Ifna6, Acad8, Gm6899, Elf5, Nup153, H2ab2,
Zfp655, 4930550C14Rik, Sod3, Ighv8-8, Tmem68, 4930544D05Rik, Nmnat1, Crabp2, Nudc, Uba2, Gm10563, Gtf3c6, Spsb1, Zfp1007, Hsf5, Bcl2l1, Tbc1d9b, Ear2, Rnft1, Cbr3, Uqcc6, Cpt1a, Cbx4, Neurl2, C4b,
Mlst8, Slc25a29, Seh1l, Cltc, Gm10198, Cul1, Rhox11, Atr, Wfdc8, Usp10, Fam168b, Rwdd1, Cpne6, Ecel1, 1700113H08Rik, Plekhh3, Slc67a2, Timm13, Trav3-3, E2f5, Traj42, Nt5m, Prl6a1, Klrg2, Mcmdc2,
Gfpt2, Artn, Alox8, Myh9, Pxt1, Mmrn2, Fgg, Pcdhga9, Prkaca, Cog5, H2bc14, Ceacam2, Rps6kb1, Gphr, Bpnt1, Tnfsf9, Prps1, Lyz1, Lman2, Nacad, Tfe3, Mbtps1, Cacng6, Arl4c, 4921528I07Rik,
Edar, Tmem209, Armcx1, Chodl, Zfp618, Ada, Lonrf1, Sgce, Sesn1, Slc12a9, Trav3n-3, Ttc34, Top1, Znfx1, Cdk5rap3, Ddx23, Cd59b, Notch4, Nsmf, Cenpk, Tmem198b, Or8g53, Itgal, Ltk, Sorcs3,
Ms4a19, Tmod2, Pcna, Rnf44, Vgll3, Lamc3, Rce1, Or5b104, Cand1, Zfp365, Psme4, Fibcd1, Pgam5, Mrpl17, Rnf43, Ythdf3, Igkv10-96, Timmdc1, Rnase10, Cadm3, Wbp1l, Cdc7, S100z, Eef2kmt, Rhbdd1,
Lyrm1, Acsf3, Rbp1, Inka2, Tmsb15b2, Cldn3, Or4a74, Armh1, Shroom1, Mars2, Dact3, Anapc10, Pms2, Nat10, Galns, Msl3, Fasn, Gp1ba, Asb10, Foxc2, Alas1, Mrpl45, Rabggtb, Fhl4, Gabrd,
Hmga1, Kin, Kazn, Uxt, Arfrp1, Slc6a17, Pkp2, Gm10699, Gm17617, Fam91a1, Hps1, Ddit4, Cmah, Barhl1, Rogdi, Hnrnpa2b1, Pcolce, Stard13, Tnfrsf4, Ces2f, Mrtfa, Apbb2, Ube2z, Cers2, Rsph9,
Dnajc21, Dach1, AA986860, 3110001I22Rik, Tiam1, Gar1, Adcy8, Spn, Slc25a1, Pcolce2, Fhl1, Ubxn11, Mms22l, Cdkn2d, Tmem176a, Cep20, Hoxd9, Rpp21, Cyp2d34, Ube2j2, Arf3, Prkce, Rpl29, Clcn7, Gm20521,
Or4c111, Ints13, Foxf2, Fzd5, Rab11fip1, Or5m13, Grid2ip, Npas4, Arpc4, Hsd17b10, Gpsm2, Ice2, Ak2, Galntl5, Iah1, Slc49a3, Uba52, Nsg1, Marchf9, Cmas, Mib1, Snrpb, Zmpste24, Otol1, Osm,
Rragb, Sigmar1, Sfrp2, Meox2, Scp2, Setx, Gfap, Mtcp1, Eaf2, Slc26a4, Pdk4, Mrc1, Mmp17, Dock6, Tiprl, Mocs2, Pex7, Krt23, Zfp472, Tepsin, Nfx1, Nono, Il1rapl1, Ankfn1, Pth1r,
Tmtc3, Dner, Tmem161b, Galnt6, Tomm6, Gabra6, Zfp408, Grn, Gba2, Wnk3, Mettl28, Hemk2, Cpsf6, Ins2, Mgat5b, Vmn2r76, Mctp2, Sdf2, Igkv1-110, Pigs, Adam30, Hid1, Hsd17b8, Sec14l4, Slc30a6,
Fancd2os, Ulbp3, Mcrip1, Gm3543, Or2r3, Fgf17, Gkn3, Slc25a28, Phip, Bst2, Usp33, Slc7a11, Slc25a42, Tmem229b, Dclre1c, Rad21, Nkx1-2, Smad3, Or2c1, Tas2r106, Zbtb34, Plekho1, Acot9, Scaf8, Dido1,
Cep164, Adipor1, Col12a1, Ddx55, Nucb2, Tma7, A4galt, Stradb, Ccdc127, Gm8281, Poc1a, Zbtb20, Prkg1, Zswim3, Plxnb2, Medag, Proser1, Nudt16l1, Ccdc81, Ctnnbl1, Mtfr2, Trhr2, Ankrd48, Mgrn1, Fam227b,
Obsl1, Blk, Raf1, Ckmt1, Egln1, Msn, Rgs5, Dmtf1, Zfp946, Ly6g, Mta1, Gadd45b, Rsph4a, Flt3, Vwde, Akr1b1, Trit1, Ttc29, Rnaset2b, Gm21961, Tars2, Nckap1l, Znhit1, Ca5b, Tlcd3a,
Cntnap2, Timd2, Irak1, Gmeb1, Nefm, Pi16, Sh3yl1, Dok3, Slc38a4, Tcp11l1, Isoc2a, Zbtb26, Spef1, Ptpn11, Mrpl48, Ighv2-9, Rhbdf1, Krt39, C2cd5, Fcrl6, Cryaa, Def6, Dolpp1, Nhlrc4, Pdgfc,
Atp5mf, Hsp90b1, Trav6d-3, Kansl1, Aup1, Lrrc75b, Ctr9, Kcnk7, Inpp4a, Ftdc2, Or5b118, Dnajc2, Ccdc85a, Kiss1, Unc13d, Thap1, Taco1, Znhit3, Sumf2, Pcx, Timm29, Ndc1, Fam186b, F8a, Or1p1c,
Nkain1, Glra2, Acss1, Disc1, Cdr2, Mad2l1, Mtcl2, Tbc1d2b, Anxa5, Pitx1, Mcrs1, Aurkb, Erfe, Opn5, Rnaseh2c, Sbk2, Lgalslb, Dvl1, Gpr37l1, Traj18, Gm20547, Dnai1, Six2, Zp3r, F2rl2,
Ctu1, Foxd1, Trav5d-4, Acot7, Ankrd13a, Slc25a39, Zfp770, Defb42, Dkc1, Fgl2, Vgf, Epb41, Swt1, Chrna9, Nol9, Esam, Prss50, Mcpt1, Exoc3l2, Paxbp1, Scmh1, Dnpep, Cfdp1, Fgfr4, Tmem258,
A530084C06Rik, Zfp1006, Rbm26, Ehbp1, Cx3cl1, Mapk15, Fcna, Ky, Myef2, Cdk5rap2, Med12, Fam162b, Mindy2, Sdc2, Rcbtb2, Aqp5, Ccl27a, Rnf13, CN725425, Dnttip1, Ggh, Tgfbr2, Pcdh15, Magi1, Cntn1,
Lrrc19, Wbp2nl, Kcnj3, Crem, Parpbp, Gpr84, Mettl24, Cstdc1, Rnf186, Fpr1, Pip4k2c, Nod2, Pgm3, Pramel51, Cldn13, Eif2ak4, Magohb, 2810021J22Rik, Zfhx4, Gm6525, Add3, Hcn1, Gm8237, Zfp786, Trav6-4,
Tars1, Gsto2, Syt7, Tspan15, Washc5, Slco1a5, Ces1f, Rc3h2, Cd2, Dapk3, St8sia3, Eml2, Krtap16-3, Tmem266, Hps3, Fgf1, Nat1, Atrip, Trpc4ap, Psd3, Katna1, Tmem120b, H3c2, Pced1a, Ost4,
Nos1, Plxnb3, Or1j19, Glipr1l1, Rab22a, Gm3327, Klf7, Klhdc8b, Itpkb, Ica1l, Rnd1, Slc25a22, Wscd2, Aox4, Igkv8-34, Cldn4, Pgbd5, Pomt1, Nlrp3, Tlr13, Asic2, Cenpi, Shisa6, Eef1akmt3, Tbl2,
Mroh1, Icam1, Marchf11, Depdc1b, Tmem14c, Gp6, Calml4, St6galnac3, Mme, Egr2, Irx2, Ippk, Knstrn, Fam50a, Ighj4, Acsm3, Mrps18a, Bud13, Bcan, Igkv9-123, Nr2f2, Prlh, Arhgef11, Ptbp2, Pofut4,
Fahd2a, Or51i2, Rpl27rt, Ugt2b1, Mapk11, Lratd1, Pcsk1n, Carhsp1, Gm11168, Larp6, Slc37a3, Shd, Ripk1, Dnajc3, Hmga2, H2-D1, 4930519P11Rik, Cfhr2, Mansc4, Fam217a, Nup160, Cirsr, Mpc1, Ints4, Pet117,
Gm4491, Mageh1, Gja3, Ninj2, Med25, Mtmr6, Sptlc1, Zfand4, Ifnar1, Xk, Ccdc24, 1700003F12Rik, Sntb2, Ccdc136, Ly6l, Cltb, Gimap9, Trim2, Thumpd3, Trav10d, Tmco5b, Fam241b, Acp4, Dcpp1, Brd10,
Ift81, Vps13d, Setd7, Ugt3a2, Trav18, Noc3l, Col5a2, Psma1, Dync1li2, Atp4a, Cog4, Med11, Calml3, Tmco6, Irf2bp2, Sf3b2, Fpr3, Lmo7, H6pd, Hs3st3a1, Cyb5r2, Mip, Pex5, Rgs4, Ext2,
Dnase1l3, Vdr, Prkn, Fcnb, Gprc5a, Zcchc14, Naip5, Spcs3, Rusf1, Exoc3l4, Mettl1, Or4k52, Slc6a11, Rbm10, Tom1l2, Gm4791, Ptgis, Kcnk16, Ccdc85c, Chrm1, Slc39a11, Or2w25, Zc4h2, Lss, Nhlh2,
Or11i1, Gdi2, Swap70, Krtap4-6, Gm14403, Ascl5, Ptger1, Ntng2, Vmn1r38, Jam2, Dnttip2, Cert1, Lhfpl3, Rpain, Clcn5, 1700013D24Rik, B3galnt2, Gata2, Adra2b, Aifm1, Vmn1r219, F8, Nup210l, Ctag2l1, Ifnb1,
Samm50, Isca1, Hcrtr2, Gprin2, Sel1l2, Pcdhgb1, Tlcd1, Idh3b, Stk32b, Ehbp1l1, Cyb561, Zfp691, Gstt3, Zdhhc22, Spata31e2, Tmppe, Ctsk, Acvr2b, Gpr18, Nos3, Hnrnpll, Tk1, Mettl21c, Dock3, Atl1,
Slc25a31, Or6c69, Taf1, Lonp2, Gpr137c, Tgfb3, B3gnt3, St8sia4, Slc4a11, Map3k15, Elavl2, Irs3, Lyg2, Gm11096, Cyth3, H1f8, H2-DMb1, Trim55, Mmab, Fam110d, Topaz1, Aarsd1, Mtg1, Lipf, Prr7,
Itprid1, Trim44, Srebf2, Baz1b, Lmf1, Dhx37, Slc38a6, Iglj3p, Slc22a6, Tbc1d10a, Nek4, Bsph2, Zbtb43, Or8u10, Col1a2, Phlpp1, Slc22a7, Tsn, Map3k2, Cnot4, Zfp740, Cd5, Bmal1, Mtnr1b, Map3k12,
Fzd6, Or2h2, Ttll8, Inhba, Zfp36l3, Tsen2, Astn2, Cyct, Gnl3, Cyb561a3, Zfp882, Lnpk, Ccnt1, Mex3a, Pla2g4a, Hoxc4, Rtn3, Gnal, Elp1, Xkr7, Or13l2, Btg1, Gnb4, Ankrd55, Flacc1,
Zscan2, Gramd1b, Or4d1, Cplx2, Gml2, Trarg1, Vsig1, Bcl2l2, Zfp449, Snx15, Lsm6, Id4, Gm14418, Vps9d1, Hook3, Muc3a, Uhrf1, Dnajc27, Bgn, Gpr153, Dennd4b, Mup4, Traj24, Gm37988, Naa12,
Rmnd5b, 9430015G10Rik, Styxl1, Fgf5, Trav6-3, Trim30c, Idnk, Arid2, Tmt1b, Prcd, Adamtsl4, Zc3hav1, Ccp110, Pdlim5, Ap3s2, Alppl2, Ube3a, Sla2, Myocd, Bag2, Copz2, Cmya5, Tas2r138, Srpk1, Atp5if1,
Ighv5-9-1, Vnn3, Tenm4, Vps13c, Cbx8, Snrnp40, Atp5mc1, Pcdha6, Mrpl34, Tbkbp1, Ca8, Krtdap, Med6, Mtmr9, Cyp2c38, Spaca7b, Gm28043, Vamp2, Kifc2, Emc4, Thyn1, Cript, Emx1, Coro6, Sf3b6,
Impa1, Pirt, Whamm, Pgs1, Mlxipl, Cfap91, Peli2, Igkv4-71, En1, Slitrk5, Efcab9, Spint1, Ddx60, Cyp46a1, Nlrp10, Gbp4, Cd300c2, Slc60a2b, Or5m9, Aff2, Sar1b, Epyc, Fbxo24, Pstpip1, Igf2,
Atp6v1c2, Rps6kl1, Fam193a, Lurap1l, Zfp516, Pcdhb6, Tmprss11d, Csn1s1, Trappc12, Psmb5, Zfp142, Nup43, Psenen, Foxo4, Crygf, Eif2s1, Sstr4, Tcp10b, Smg8, Hdac5, Psip1, Lipt1, Cyp2d22, Ercc1, Tmem219,
Cep250, Gm9958, Susd1, Vmn2r118, Rps14, Eya3, Efcab3, Hacd2, Taf4, Fam167a, Bbip1, Tm4sf20, Zfp248, Pou2f2, Bglap3, Hacd3, Kctd2, Setd3, Tmc7, Emg1, Ccdc170, Atg16l2, Tenm1, Rfc5, Tnfrsf12a,
Gmps, Suds3, Nqo2, Gm28778, Enox2, Lrrc8c, Mrpl33, Csnk1g2, Crnkl1, Cplx4, Tmem106b, Smcr8, Txndc9, Gm2a, Elk4, Neu2, Tspan5, 6030469F06Rik, Ptprk, Gpr50, Ptcra, Angel2, Lrfn1, Taar8b, Srp9,
Errfi1, Myl6b, Pdia6, Igsf21, Nr1h5, Hnrnpd, Gatd3a, Ddx11, Slc35e1, Rreb1, Tmem184b, Msl1, Cchcr1, Smyd3, Pramel7, Gpt, Pde6c, Gata3os, Kif18b, Mrps28, Mog, Ube2b, Ccdc27, Cep350, Sectm1b,
Pacsin2, Srrd, Ppp6c, Ikzf5, Nrbf2, Fkbp3, Lmod2, Dck, Resf1, Il36a, Piwil2, Pkd1l2, Htra3, Neurl1a, Pfn4, 4933407L21Rik, Cyp2c23, Mrpl27, Rmdn1, Egr1, D430019H16Rik, 2210016L21Rik, Prps1l3, Ints7, Brd8dc,
Trappc5, Wdr76, Vip, Eml1, Traj5, Spc24, Stac2, Rarb, Epsti1, A030005K14Rik, Kcnn1, Fgd3, Apol9a, Tapbp, Cwh43, Tshr, Iqschfp, Mst1, Anxa3, Esp1, Lcor, Phactr2, Cyp7b1, Trim16, Rrp7a,
Rnf4, Or5m3, Gas2l2, Tc2n, Cct5, Gm4707, Ppp2r2d, Syt6, Defb40, Rpl24, Tlr3, Snai3, Rab23, Ccer2, Ankrd28, Ly86, Atad2, Dpy30, Fcor, Cwc25, Tcp11, Tmbim4, Zfp3, Cpeb3, Cracd,
Enkur, Lingo2, Adamts5, Ebf3, Cdk1, Gm27029, Cfap221, Mitf, C1ql2, Trpm2, Psmd2, Prr14, Tbpl2, Mrpl37, Or10ak8, Rorb, Slc72a1, Vipr2, Tardbp, Spp1, Apol9b, Slc26a6, Hydin, Naa30, Slc17a5,
Samsn1, Klhdc8a, Mt1, Jhy, Cyb5rl, Yipf3, Pdia3, Slc17a6, Dppa3, Rpp25l, Oas1g, Vmn1r179, Cage1, Tbc1d1, Crip3, Tmem220, Asic5, Rem1, Tas2r125, Msh6, Dynlt3, Kmt5c, Pigg, Clasp2, Syt11,
Cks1b, P2rx6, Creb3l1, Med26, Mtmr3, Ptp4a2, Prss32, Nmt2, Klhl18, Mdc1, Kcna7, Traj16, Gm11541, Cpm, Atxn7l3, Gm42420, Asb1, Ddx56, Cxcl3, Xpa, Lactbl1, Pnliprp1, Ppm1h, Ntf5, Or5ac24,
Aip, Fnip2, Txnrd1, G530012D18Rik, Kcnq5, Lypd8, Cd109, Sim1, Tnip2, Qtrt2, Or4k42, Hltf, Pank2, Atrnl1, Ndufaf8, Ehd1, Osbpl8, Thbs2, Cdca7, Paqr5, Brinp1, Extl2, Nprl2, Casq2, Figla,
Lypd6, Arhgap4, Krt8, Prn, Klf8, 4921513I03Rik, Hs2st1, Plvap, Nrm, Vrk1, Tmem132c, Npr1, Snx21, Snx32, Cox10, Cyp2c37, Strc, Vhl, Traj44, Gfer, Hsd17b14, Plekhm2, Rnf185, Txndc17, Mrps7,
Wdr18, Atp2c1, Exosc2, Clhc1, Adgrg5, Matn4, Zfp268, Vmn1r201, Clcn1, Cryba2, Cib1, Mvb12a, Ccdc25, Mon1b, Mrgpre, Arhgap11a, Slc35b3, Upb1, Mphosph9, Prdm13, Csf2ra, Arhgef4, Dnase1l1, Ivns1abp, Gm20695,
Tmem71, Btbd16, Slc30a4, Spata31d1a, Myo7a, Ptpru, Igsf11, Slitrk1, Eif1b, Gm20532, Ttc12, Qrfpr, Pramex1, Ighv1-56, Pmepa1, Zdhhc25, Coxfa4, Or5d18, Morc1, Ppox, C1qtnf2, Or4s2, Sap30, Sox9, Zfp458,
Bloc1s6, Fgf21, Cd247, Trim60, Gtpbp1, Mical2, Cacna1d, Tbx1, Mug1, Tnni2, Stard4, Ino80c, Ifi27l2b, Dipk2a, Cox17, Rgmb, Nat8f5, Tmem223, Gad2, Pappa, Nxt2, Ccna1, Spem2, Rnf10, Gpx2,
Fam236e, Letmd1, Or4c100, Tlcd5, Gm11214, Rab44, Vmn2r30, Aldh1a2, Helt, Cyba, Cep70, Pitx3, Arv1, Shisa2, Wif1, Prim2, Xylb, Lmna, Irf5, Vstm2b, Aftph, Atf1, Xrra1, Wdr46, Mucl1

Transcription factor: Ctcf (CCCTC-binding factor)
